# salivary gland epithelium

Organism: Homo sapiens
Source: Harmonizome dataset TISSUES Text-mining Tissue Protein Expression Evidence Scores
Set type: tissue
Association: protein-tissue associations from automated text-mining of biomedical literature
Measurement: association by text-mining

Genes (83):
HMCN1, FBLN7, TLR3, TNFSF13B, IRF5, SSB, TRAPPC10, AQP5, FGF10, OCLN, ANO1, CLDN2, FGF7, BMF, MBD4, STXBP3, CD86, PALS1, MED1, RO60, TRPC1, ICAM1, UHRF1, NR2C2, PLCB1,
HRH4, STX3, SALL1, TNFAIP3, VAMP3, TRIM21, GPT, P2RX7, IFNAR1, CXCL6, CLCA4, CLDN1, CASP3, NUMA1, IFITM1, CLCA2, TNF, SDHD, F11R, HLA-DQA1, PEBP1, CLCA1, CXCR3, CXCL9, PDXK,
P2RX4, HLA-DRB1, ORAI1, TLR2, BCL2L1, SH2D1A, P2RX1, TLR8, TNFRSF1B, P2RX2, STIM1, GZMA, ADIPOR2, CD4, CDH1, CD40, IFNA1, PDLIM7, GALC, SLPI, RDX, DNMT3A, SPHK1, KL, ADIPOR1,
TRPC3, STAT4, TJP1, CTLA4, CXCR5, RIGI, PDYN, B3GAT1
